Organism: Saccharomyces cerevisiae
Source: YeastEnrichr library GO Biological Process 2018
Set type: genes annotated to a Gene Ontology biological process

Genes (17):
- ASP3-1 (asparaginase ASP3-1)
- ASP3-2 (asparaginase ASP3-2)
- ASP3-3 (asparaginase ASP3-3)
- ASP3-4 (asparaginase ASP3-4)
- ATG5 (Atg5p)
- ATG7 (Atg7p)
- ATG8 (ubiquitin-like protein ATG8)
- BCY1 (cAMP-dependent protein kinase regulatory subunit BCY1)
- GAT1 (Gat1p)
- GCN4 (amino acid starvation-responsive transcription factor GCN4)
- GLN3 (nitrogen-responsive transcriptional regulator GLN3)
- MSN2 (stress-responsive transcriptional activator MSN2)
- MSN4 (stress-responsive transcriptional activator MSN4)
- NPR2 (nitrogen permease regulating protein NPR2)
- RIM15 (protein kinase RIM15)
- SNF1 (AMP-activated serine/threonine-protein kinase catalytic subunit SNF1)
- VPS30 (beclin 1)

Set: cellular response to nitrogen starvation (GO:0006995)
